Hyposmolality and/or hyponatremia
Homo sapiens, Enrichr library PheWeb 2019

Set type: genes mapped to variants associated with a trait
Resource: http://pheweb.sph.umich.edu/

Genes (16):
ADCY3, AJAP1, ALPL, CNOT6L, GALNT8, HECW1, HMGN5, IPO11, IRAG1, IRX6, KDR, MGMT, NCAM1, PABPC4L, PHACTR1, SMARCA2
